# mRNA splicing, via spliceosome

Organism: Homo sapiens
Source: Harmonizome dataset GO Biological Process Annotations 2025
Set type: biological process
Association: gene-biological process associations from curated gene annotations
Measurement: association by literature curation

The joining together of exons from one or more primary transcripts of messenger RNA (mRNA) and the excision of intron sequences, via a spliceosomal mechanism, so that mRNA consisting only of the joined exons is produced. (Gene Ontology, GO_0000398)

Genes (212):
SYNCRIP, CWC27, EFTUD2, HNRNPA1L2, SRSF7, SF3A3, HNRNPU, SNRPE, TXNL4A, DCPS, PRMT5, SF3B2, SRRM1, RALY, SNU13, CWF19L2, SNRPB, DHX8, LSM8, DHX35, GEMIN5, DDX41, RBM6, U2AF2, USP39,
NOVA1, SRSF3, QKI, SF3B5, SNRPA1, SF3A2, RBM5, PLRG1, CLNS1A, PRPF40A, CDC5L, HNRNPH1, PPIE, RBM8A, MTREX, SNRPC, DHX9, SRSF6, GPATCH1, TRA2A, SNRNP40, LSM4, SNRNP200, RBM44, ISY1-RAB43,
GCFC2, SCAF11, RNF113A, RBMXL2, PRPF8, HNRNPK, METTL3, SF3B6, CELF4, HNRNPH3, SART3, RSRP1, ZCCHC8, LSM3, PHF5A, ZC3H14, DDX39A, TNFAIP8L2-SCNM1, CRNKL1, PRP4K, USP49, PRPF4, SYF2, RNPS1, KCNN4,
ZRSR2, PPWD1, SF3B1, PRPF6, SRSF9, SNW1, SRPK3, FRA10AC1, SRSF4, COIL, SRFBP1, BUD13, YTHDC1, HTATSF1, FRG1, RBMX, HNRNPR, SRPK1, SNRPD2, SRSF10, EIF4A3, ILF3, C9orf78, CACTIN, XAB2,
SRSF5, HNRNPM, HNRNPA2B1, GEMIN7, TSSC4, PQBP1, RBM22, LSM7, MFAP1, HNRNPC, PRPF3, PRPF31, PPIL3, RNPC3, HNRNPA1, CASC3, DNAJC17, DDX46, DHX16, SRSF12, PRPF40B, SRSF1, PABPC1, SRRM2, WDR83,
TFIP11, PNN, GEMIN8, RBM41, DDX17, SNRPG, NCBP2, AQR, PRPF38A, HNRNPUL1, CDC40, GEMIN6, RBM10, HSPA8, CENATAC, SF3A1, RBMXL3, SFPQ, BUD31, SLU7, LSM5, DHX40, SRPK2, SNRPD3, SMU1,
PPIL1, SNRPN, SNRNP35, HNRNPF, NCBP1, SF3B4, PUF60, SNRPB2, GPKOW, DHX15, RSRC1, PRPF19, CWC22, CDK13, CTNNBL1, DDX23, SF3B3, SMN1, PPIH, ZMAT2, DBR1, SDE2, LIN9, SNRPA, ESS2,
UBL5, DDX39B, METTL14, CWF19L1, DDX1, HNRNPA1L3, SNRNP27, HNRNPUL2, HNRNPA3, DDX5, CWC15, CWC25, PRMT7, GEMIN2, RBMX2, RBM20, GEMIN4, SF1, SNRNP70, U2AF1, NOVA2, SNRPF, DDX20, RBM42, BCAS2,
TRA2B, U2AF1L4, MAGOHB, WBP4, SART1, LSM2, DHX38, RBM17, WDR77, LSM6, SNIP1, NCBP2L

Link: http://amigo.geneontology.org/amigo/term/GO:0000398
